Gene set: PMC9259482-41385 2022 495 MOESM1 ESM.xlsx-S13 Neutrophils Cluster 0-Supplemental Table 12 Neutrophil Cluster 0 LPS Vs LPS il-1RA aTNF IRF6
Species: Homo sapiens
Database: Enrichr library Rummagene transcription factors
Study: PMC9259482
Set type: gene sets mined from supplementary tables of open-access papers
Resource: https://rummagene.com/

Genes (276):
A2M, ACAP2, ACSL1, ACSL5, ACTB, ACTG1, ACTR3, ADAM15, ADAM8, ADRM1, AIF1, AIM2, AKAP9, ALCAM, ALPK1, ANKRD10, ANTXR2, APOE, ARL8B, ATP13A3, AZIN1, B4GALT5, BASP1, BCAM, BCAS2,
BEX3, BPTF, C2CD4B, CALCRL, CASS4, CAV1, CAV2, CAVIN1, CAVIN2, CCL20, CCPG1, CD24, CD300A, CD83, CDKN1B, CENPE, CEP19, CFD, CGAS, CHST15, CLEC4D, CLEC5A, CLU, CMTM1, CNKSR3,
CNPY3, CNST, COL4A1, COL4A2, COL6A2, CORO2A, CSF1, CSF3, CSF3R, CXCL1, CXCL2, CXCL3, CXCR2, CXCR4, CYB5R1, CYTIP, DAGLB, DOCK5, DOT1L, DST, EHD2, EIF4A1, EIF4EBP1, EMD, EMP2,
EMP3, EPC1, ETS2, EVI2B, EZR, FAM107B, FCHO2, FGL2, FNBP1L, FPR1, FRY, FTH1, FTL, FYB1, GLRX, GLTP, GNA15, GNG11, GPR34, GTPBP1, GYG1, GZMB, GZMH, HBEGF, HBS1L,
HDGF, HIF1A, HK1, HMOX1, HMOX2, HOPX, HPGD, HSPA8, HSPA9, HSPH1, ID1, IER5L, IFIH1, IGSF6, IL1A, IL1B, IL1RN, IL6, ITGB1, ITPR2, JAK2, JAML, JARID2, JMJD6, JTB,
KATNBL1, KCNJ15, KCNJ2, KCTD10, KLF6, KMT2E, LAPTM4A, LDHA, LGALS1, LIMS1, LMO2, LRRK2, LYAR, LYST, MACF1, MAFG, MAP2K1, MAP2K3, MEPCE, METTL21A, MMP8, MMP9, MNDA, MORF4L1, MS4A4A,
MS4A4E, MT-ATP8, MT-CO1, MT-CYB, MT-ND4L, MT-ND6, MYL12A, MYL12B, MYL6, NCF2, NCOA1, NDRG1, NELFE, NFE2, NFKB1, NFKBIB, NHERF2, NIBAN1, NRBF2, NSD3, NT5C3A, NUCKS1, NUCLEOLIN, OGFRL1, OSGIN2,
PACSIN2, PALLD, PFN1, PGLYRP1, PHF10, PHF21A, PHIP, PHLDA2, PI16, PIK3CD, PKN2, PLAUR, PLCB2, PLIN2, PLK3, POLR1H, POMP, POT1, PRMT9, PSMA7, PSMD13, PTAFR, PTGDR, PTMS, PTPRJ,
PYHIN1, RAB13, RALGDS, RASA2, REV3L, RFLNB, RGS18, RGS2, RHBDF2, RHOU, RIPK2, RIPOR2, RNASE1, RNASET2, RNF216, RO60, RPL4, RRAGC, SAMD9L, SEC24A, SERPINB8, SERPINH1, SH3BP5, SLAMF1, SLC15A3,
SLC16A3, SLC1A5, SLC39A8, SLC3A2, SMAP2, SMC3, SNX8, SORL1, SPARC, SPATA2L, SPTBN1, SQSTM1, SRI, STX4, SURF4, TAGLN, TASL, TBC1D14, TCEAL9, TFPI2, TIFA, TLR1, TLR5, TMEM120A, TNFSF10,
TNFSF14, TNIP2, TPM1, TPM3, TPM4, TRAF1, TREM1, TREML2, TRIM24, TSG101, TSPAN33, TUT7, TXNIP, UQCRC1, VCL, VDAC2, VEGFA, WDR45B, YPEL3, YTHDF3, ZC3H13, ZFP36L2, ZFYVE16, ZNF106, ZNF217,
ZNF281
